oxidoreductase activity, acting on paired donors, with incorporation or reduction of molecular oxygen, reduced flavin or flavoprotein as one donor, and incorporation of one atom of oxygen
Xenopus laevis, Gene Ontology annotations

Catalysis of an oxidation-reduction (redox) reaction in which hydrogen or electrons are transferred from reduced flavin or flavoprotein and one other donor, and one atom of oxygen is incorporated into one donor.

Identifier: GO:0016712
Parent terms: is a monooxygenase activity; is a oxidoreductase activity, acting on paired donors, with incorporation or reduction of molecular oxygen
Child terms with annotated genes: heme oxygenase (decyclizing) activity (3); squalene monooxygenase activity (2); steroid 17-alpha-monooxygenase activity (1); steroid 21-monooxygenase activity (1); sterol 14-demethylase activity (2); cholesterol 24-hydroxylase activity (3); 24S-hydroxycholesterol 7-alpha-hydroxylase activity (1); leukotriene-B4 20-monooxygenase activity (1); aromatase activity (1); fatty acid omega-hydroxylase activity (1)
Aspect: molecular function
Evidence codes: IEA electronic annotation

Genes annotated directly: enables, IEA (30):
cyp2a6.2.S coq6.S cyp2a6.L cyp2a6.3.L cyp3a4.L cyp2a6.10.L cyp2a6.9.L cyp2w1l.L cyp2a6.S XB5798854.L cyp4b1.2.L cyp2a6.5.L XB5769266.L cyp2a6.8.L cyp3a4.2.L cyp3a5.L cyp4b1.L cyp1a1.S cyp2a6.2.L cyp2a6.4.L XB5880541.S cyp1a1.L cyp2c8.2.L cyp2d6.S cyp2k4.4.L
cyp2a6.11.L coq6.L cyp2a6.11.S cyp2j6l.L cyp2a6.7.L

Further genes annotated to more specific terms (16):
- cyp17a1.L (cytochrome P450 family 17 subfamily A member 1 L homeolog)
- cyp19a1.L (cytochrome P450 family 19 subfamily A member 1 L homeolog)
- cyp21a2.L (cytochrome P450 family 21 subfamily A member 2, gene 1 L homeolog)
- cyp39a1.L (cytochrome P450 family 39 subfamily A member 1 L homeolog)
- cyp46a1.2.L (cytochrome P450 family 46 subfamily A member 1, gene 2 L homeolog)
- cyp46a1.3.L (cytochrome P450 family 46 subfamily A member 1, gene 3 L homeolog)
- cyp46a1.L (cytochrome P450 family 46 subfamily A member 1, gene 1 L homeolog)
- cyp4f22.S (cytochrome P450 family 4 subfamily F member 22 S homeolog)
- cyp4v2.L (cytochrome P450 family 4 subfamily V member 2, gene 1 L homeolog)
- cyp51a1.L (cytochrome P450 family 51 subfamily A member 1 L homeolog)
- cyp51a1.S (cytochrome P450 family 51 subfamily A member 1 S homeolog)
- hmox1.L (heme oxygenase 1 L homeolog)
- hmox1.S (heme oxygenase 1 S homeolog)
- hmox2.S (heme oxygenase 2 S homeolog)
- sqle.L (squalene epoxidase L homeolog)
- sqle.S (squalene epoxidase S homeolog)
